Monocyte, Umbilical cord blood
Homo sapiens, CellMarker 2.0

Cell Ontology: CL:0000576
Papers: [Comparison of immunomagnetic beads and hespan precipitation for isolation of mononuclear cells from umbilical cord blood]. Zhongguo dang dai er ke za zhi = Chinese journal of contemporary pediatrics 2009 (PMID 19755028)
Tissue: Umbilical cord blood
Condition: normal

Marker genes (1):
- CD34 (CD34 molecule): experiment (PMID 19755028)
